Organism: Homo sapiens
Source: Enrichr library GO Biological Process 2026
Set type: genes annotated to a Gene Ontology biological process
Resource: http://www.geneontology.org/

Genes (13):
- APP (amyloid beta precursor protein)
- APPL1 (adaptor protein, phosphotyrosine interacting with PH domain and leucine zipper 1)
- APPL2 (adaptor protein, phosphotyrosine interacting with PH domain and leucine zipper 2)
- BIRC2 (baculoviral IAP repeat containing 2)
- BIRC3 (baculoviral IAP repeat containing 3)
- CD36 (CD36 molecule (CD36 blood group))
- GFI1 (growth factor independent 1 transcriptional repressor)
- IKBKB (inhibitor of nuclear factor kappa B kinase subunit beta)
- PIK3R1 (phosphoinositide-3-kinase regulatory subunit 1)
- S100A8 (S100 calcium binding protein A8)
- S100A9 (S100 calcium binding protein A9)
- TREM2 (triggering receptor expressed on myeloid cells 2)
- ZDHHC5 (zDHHC palmitoyltransferase 5)

Gene set: Regulation of Pattern Recognition Receptor Signaling Pathway (GO:0062207)
